GO term: negative regulation of JNK cascade
Species: Drosophila melanogaster
Database: Gene Ontology annotations
Description: Any process that stops, prevents, or reduces the frequency, rate or extent of signal transduction mediated by the JNK cascade.
Identifier: GO:0046329
Synonyms: down regulation of JNK cascade; down-regulation of JNK cascade; downregulation of JNK cascade
Parent terms: is a negative regulation of MAPK cascade; is a regulation of JNK cascade
Regulates: negatively regulates JNK cascade
Child terms with annotated genes: negative regulation of JUN kinase activity (1)
Aspect: biological process
Evidence codes: IDA direct assay; IGI genetic interaction; IMP mutant phenotype

Genes annotated directly (28):
- Diap1 (Death-associated inhibitor of apoptosis 1): involved in, IGI with Traf4 PMID:12198495
- ebi (ebi): involved in, IGI with Jra PMID:22666340; IGI with hep PMID:22666340; IGI with egr PMID:22666340; IGI with puc PMID:22666340
- Mnat9 (microtubule-associated Nat9): involved in, IMP PMID:33479178
- Ptp61F (Protein tyrosine phosphatase 61F): involved in, IGI with Pvf2 (part of negative regulation of vascular endothelial growth factor receptor signaling pathway) PMID:28544778
- peb (pebbled): involved in, IGI with bsk PMID:11509232; IGI with dpp PMID:11509232
- stck (steamer duck): involved in, IGI with msn PMID:15596544
- Strip (Striatin interacting protein): involved in, IGI with bsk PMID:31164352; IMP PMID:31164352
- ics (icarus): involved in, IGI with bsk PMID:15596544; IGI with msn PMID:15596544
- pont (pontin): involved in, IMP PMID:30062057
- Rala (Ras-like protein A): involved in, IGI with bsk PMID:10427090; IGI with hep PMID:10427090; IGI with bsk PMID:17000765; IGI with Jra PMID:17000765; 3 more
- Sac1 (Sac1 phosphatase): involved in, IGI with puc PMID:14588244; IMP PMID:14588244
- Urm1 (Ubiquitin-related modifier 1): involved in, IMP PMID:26715182
- cpa (capping protein alpha): involved in, IGI with cpb PMID:23644660
- alph (alphabet): involved in, IGI with hep PMID:19064708; IMP PMID:19064708
- Usp5 (Ubiquitin specific protease 5): involved in, IMP PMID:24643212
- HUWE1 (HECT, UBA and WWE domain containing E3 ubiquitin protein ligase 1): involved in, IGI with Traf6 PMID:30261639
- raw (raw): involved in, IMP PMID:22575490; IGI with lncRNA:acal PMID:25710168
- lncRNA:acal (long non-coding RNA:acal): involved in, IGI with bsk PMID:25710168; IGI with hep PMID:25710168; IGI with Cka PMID:25710168; IMP PMID:25710168
- PpV (Protein phosphatase V): involved in, IMP PMID:28658615
- Mnn1 (Menin 1): involved in, IGI with Jra PMID:16930585
- JMJD6 (Jumonji domain containing 6): involved in, IGI with puc PMID:17522160
- Rnf146 (Ring finger protein 146): acts upstream of, IMP PMID:36222503
- fmt (fiery mountain): involved in, IMP PMID:28658615
- SkpA (SKP1-related A): involved in, IMP PMID:24948796
- flw (flapwing): involved in, IGI with bsk PMID:17277363; IGI with puc PMID:17277363
- park (parkin): involved in, IDA PMID:16002472; IGI with bsk PMID:20496123; IGI with hep PMID:20496123
- cpb (capping protein beta): involved in, IGI with FB:FBgn0289712 PMID:23644660
- Cka (Connector of kinase to AP-1): involved in, IGI with bsk PMID:31164352; IMP PMID:31164352

Further genes annotated to more specific terms (1):
- PXo (P[[i]]-sensitive XPR1 orthologue)
